GO term: vulval cell fate determination
Species: Caenorhabditis elegans
Database: Gene Ontology annotations
Description: The process in which a cell becomes capable of differentiating autonomously into a nematode vulval cell regardless of its environment; upon determination, the cell fate cannot be reversed. In nematodes, the vulva is formed from ventral epidermal cells during larval stages to give rise to a fully formed adult vulva, which is the egg-laying organ of female and hermaphrodite nematodes.
Identifier: GO:0072326
Parent terms: is a cell fate determination; part of vulval cell fate commitment
Aspect: biological process
Evidence codes: IMP mutant phenotype

Genes annotated directly (1):
- sem-4 (Spalt-like protein sem-4): involved in, IMP PMID:10926783
